Voltage-gated L-type calcium channel (L-CaC)
Therapeutic Target Database, successful target

Synonyms: L-type voltage-dependent Ca(2+) channel; L-type Ca2+ channel; L-type Ca(2+) channel
Class: Voltage-gated ion channel

Drugs by highest clinical status
Approved: Nifedipine (modulator); Otilonium bromide (blocker); Epalrestat (blocker); Clevidipine butyrate (inhibitor)
Phase 4: Levamlodipine (modulator)
Phase 3: Pinaverium bromide (blocker); Cilnidipine (blocker)
Phase 2a: MEM-1003 (modulator)
Phase 2: BAY-Y-5959 (modulator); Gallopamil (blocker)
Discontinued in Phase 3: Furnidipine (modulator)
Investigative: Bay K 8644 (activator); Euro-Celtique 2 (blocker); S 202 791 (activator); Neuromed 2 (blocker); Euro-Celtique 3 (blocker); Neuromed 5 (blocker); Ajinomoto 2 (blocker); Parke-Davis 1 (blocker); Dihydropyridines (blocker); Parke-Davis 9 (blocker); Euro-Celtique 4 (blocker); PD173212 (blocker); Ajinomoto 1 (blocker); Ajinomoto 3 (blocker); Ono 1 (blocker); PD176078 (blocker); SQ32,910 (blocker); Ono 3 (blocker); Euro-Celtique 1 (blocker); [3H](-)devapamil (blocker)
